# Cebpa (CCAAT/enhancer binding protein alpha) (part 2 of 9)

Organism: Mus musculus
Source: UniBind robust binding sites
Method: ChIP-seq peaks with a well-placed motif match, within 1000 bases of a transcription start site; from most of the collection's experiments

Genes with a site, most supported first, continued:
Gm44738, Mrps11, Mrpl46, Trim12a, Gm15133, Ifitm6, Lrp2bp, Pik3r2, Smarca5, Mt1, Setd6, Gm16237, Fam76b, Gm31408, Gm38346, Gm5617, Rbm7, ENSMUSG00000097111, Imp3, Rab11a, Hacd3, Armc8, Steep1, Phf8, Lmbrd1,
Maip1, Mir8096, Eif2d, Spmip3, Stx11, Ltv1, Calhm5, Gm48061, Gm5950, Serinc1, Cisd1, Gm38575, Hsp90b1, ENSMUSG00000092686, Ppm1h, Dctn2, Cnpy2, Ifi47, Nlgn2, Asgr2, Rab34, Ankrd40, Snora21, Med1, Mien1,
Gm12352, Tanc2, Tnrc6c, Mrpl12, ENSMUSG00000097580, Fkbp3, Nin, Gm48296, Serpina11, ENSMUSG00000105109, H3c8, ENSMUSG00000084788, Smim13, Gm37872, ENSMUSG00000102282, Zfp712, ENSMUSG00000114516, Fam169a, Nln, 1700074H08Rik, Homez, Emc9, Tnfrsf19, Adam28, Sntb1,
1810021B22Rik, Tuba1a, Gm49450, Sp1, Fyttd1, Ift57, ENSMUSG00000102101, 1600002D24Rik, Plg, Luc7l, Bltp3a, Gm33055, Zfp35, Nr3c1, Gm10524, Gstp3, Cdc42ep2, Zng1, Entpd1, Sptan1, Marchf7, Slc43a1, Thbs1, Gm13986, Rad51,
Zfp106, Cep152, Gm5535, Cd1d2, Ctsk, Gm42743, Gm20628, H2bc18, Phgdh, I830077J02Rik, Taf13, Snx7, ENSMUSG00000104960, Gm42822, Ndufb6, Megf9, Slc6a9, Zmpste24, Mul1, Slc35e2, Agrn, Tmem243, ENSMUSG00000101678, Gtf3c2, Rbks,
Qdpr, 4932441J04Rik, Guf1, Gm9936, Aldh2, Gm42879, Ppp1cc, Spdye4b, Rbak, Trrap, Gm4876, Ubn2, Sh2d6, Elmod3, Gm45217, C1s1, Zfp36, Zfp790, ENSMUSG00000108332, Josd2, Lmtk3, P2ry6, ENSMUSG00000109171, Trim12c, Eif4g2,
Trmt9b, Smad1, ENSMUSG00000110216, Adgrg1, Katnb1, Agrp, Snai3, Olfm2, Gm25346, Pstpip1, Pml, Map2k1, Cgnl1, Slc17a5, Dop1a, ENSMUSG00000110827, Nphp3, Gm33054, Bmx, AI597479, Tgfbrap1, Tyw5, Cyp20a1, ENSMUSG00000099707, Neu2,
Per2, Tmem9, Gm37982, Or10aa1, Gm37074, Ifngr1, Mical1, Tysnd1, Gm7594, Arhgap45, ENSMUSG00000089451, Alkbh5, ENSMUSG00000084599, ENSMUSG00000064856, Krt23, Hspb9, Cipc, Gm26912, H4c1, Dek, Rpl17-ps6, Tut7, ENSMUSG00000114354, Arsb, Gm47210,
Atp12a, ENSMUSG00000099039, ENSMUSG00000115762, Gm20957, Srebf2, Ttc38, Gm49173, Wnt1, Bcdin3d, Lima1, ENSMUSG00000116777, Mir99ahg, Rcan1, Cbr3, Gm15599, Hmga1, Gm49774, Mdc1, Cenpq, Mmut, Gtpbp2, Rab5a, Yju2, Gm16712, Slc30a6,
Hnrnpll, Foxn2, Crem, Mpp7, Zfp397, Gm22200, Aldh3b1, Cdk2ap2, Bbs1, ENSMUSG00000117964, Gm27042, Kazald1, Nudt5, Cdc123, Gm37975, Nelfb, B3galt9, Cytip, ENSMUSG00000086603, Scn3a, Galnt3, Gm28638, Slc12a6, Rpusd2, Siglec1,
Cenpb, Tasp1, Apmap, Chd6, Gm11475, Wwtr1, Gm37488, Ppm1l, Lamtor2, Entrep3, ENSMUSG00000086718, Snora24, Ints12, Gstcd, Slc31a2, Tlr4, Mir31, Gm12746, Tmem53, Armh1, Ebna1bp2, Cfap57, P3h1, AU040320, Ncdn,
Stmn1, Hmgcl, Cela3b, Ube2k, ENSMUSG00000107291, Fryl, Aasdh, Cops4, ENSMUSG00000087786, Gm43302, Gbp6, Nos1, Pon2, Sem1, Bpgm, Itfg2, Sult6b2, Gm15929, Blvrb, Prodh2, Psenen, U2af1l4, Gm49396, Zfp788, ENSMUSG00000108783,
Nucb1, Gm44794, ENSMUSG00000087896, Aen, Plin1, Sema4b, Whamm, Gm39043, Igsf6, Cldn23, Lzts1, Gtpbp3, Calr3, 1700030K09Rik, Sin3b, Prmt9, Mri1, Gm11168, Gm10720, Zfp317, Plppr2, Gm47772, ENSMUSG00000096263, Gm36435, Slc37a4,
Gm47234, Amotl2, Gmppb, Mid1ip1, Mmgt1, Plxna3, Magee1, Tlr7, Cops7b, Rnu4atac, ENSMUSG00000107722, Gm37084, Gm37030, Fcgr3, Igsf8, Lefty1, ENSMUSG00000097261, Gm25862, Tle5, Tmpo, Btg1, Zfc3h1, Llph, Pes1, Lif,
Aebp1, Cep68, Jade2, Kctd11, Mir6924, Pdk2, Zfp652, Zfp652os, Rara, Cd300lf, Sdc1, ENSMUSG00000096940, Id2, Sh3yl1, Acp1, ENSMUSG00000113933, Heatr5a, Hsp90aa1, Lgals8, H2ac8, ENSMUSG00000104771, H2bc8, Gm11343, Cdyl, Mef2c,
Scamp1, Gm47533, Acox2, Gm26660, Gm49156, Zfp219, Hnrnpc, Cideb, Trim35, 1700001G11Rik, Slc39a14, Gm34589, Med30, Commd5, Smdt1, Dennd6b, Gxylt1, Gm49494, Glyr1, Ubn1, Gm31583, Lsg1, ENSMUSG00000081404, Gm49733, Cep43,
Sft2d1, 4930506C21Rik, Gm49987, 9530082P21Rik, Hagh, Spsb3, Nubp2, Hsf2bp, Zbtb12, Trim39, Supt3, Strn, Cul2, Epc1, Tle4, ENSMUSG00000117990, Ccdc186, Snora17, Phyhd1, Serf2, Ctdspl2, Mageb3, Plcg1, Ctsz, Pip5k1a,
Amy1, Slc30a7, Ank2, Gm43314, Rraga, Stil, Smim12, Eya3, Mfn2, Cdk6, Cenpa, Dhx15, Srd5a3, Adgrl3, Ccdc18, Sirt4, ENSMUSG00000094377, ENSMUSG00000096243, Gtf2i, Gm24105, ENSMUSG00000105790, Tprkb, Rbsn, Gm44045, Clec4e,
Dera, Mir295, Mir294, Mir291b, Mir293, Fbl, ENSMUSG00000109015, Tyrobp, Ffar2, Gm12758, ENSMUSG00000086526, Bcat2, ENSMUSG00000085080, Xrra1, Zfp143, Mical2, Gm32540, 2310008N11Rik, Fat1, Gm45255, Gm45253, Marchf1, Gm32568, Zfp866, Hapln4,
Mir7066, Mmaa, ENSMUSG00000097174, Il15, Gadd45gip1, Sntb2, Zc3h18, Aasdhppt, Jrkl, Mrpl4, Dpy19l1, 4930517E14Rik, Jaml, Dixdc1, Fdxacb1, Cfap68, Atr, 1700065D16Rik, Atp2c1, Cish, Traip, Pdcd6ip, Ubp1, Xylb, Praf2,
Gm15232, Ddx3y, Gdap1, Gsta3, Phf3, Fn1, Apol7d, Ngef, Nav1, Edem3, A830008E24Rik, Acbd6, Serpinc1, Hebp2, Rnf146, Gm30698, ENSMUSG00000097742, Ppa1, Gm48072, Gm48195, Ikbip, Apaf1, Gm36041, Tspan31, Pan2,
Wdpcp, Mdh1, Nhp2, ENSMUSG00000087120, Ubb, Sp2, Mrpl10, Lrrc46, Gm29541, Agmo, Tecpr2, Cinp, ENSMUSG00000113399, Clptm1l, Psme2, Spata13, Abcc4, Vps13b, Polr2k, Top1mt, Naga, Gm29019, Alg10, Mir7648, Yaf2,
Nr4a1, Tfap4, Opa1, Nxpe3, Zfp213, Kctd20, ENSMUSG00000117080, Vegfa, Rpl7l1, Lrg1, Dpp9, Fer, A930002H24Rik, Dpy30, Galm, Ppm1b, Dym, Mus81, Sec31b, Rsu1, ENSMUSG00000086904, Ssb, Zc3h15, Caprin1, ENSMUSG00000065083,
Bloc1s6, Pcna, ENSMUSG00000087377, Gm14437, ENSMUSG00000087382, Cp, ENSMUSG00000106096, D3Ertd751e, Pfn2, Rarres1, Sema4a, Ssr2, Efna1, Pde4dip, Ovgp1, Psma5, ENSMUSG00000085102, Gm29736, Rbm12b2, Ccl27a, Or13j1, Snapc3, Mtap, Ccdc17, C530005A16Rik,
Btbd19, Kif2c, Gm12862, Gm23845, ENSMUSG00000077323, Gm28872, Crot, ENSMUSG00000099209, Gm37153, ENSMUSG00000086769, Abcb8, Il6, Gpn1, ENSMUSG00000107142, Gm43809, Sh3bp2, Uso1, Mrpl1, Gm14508, Trip6, Wipi2, Gm26814, Wdr91, Tia1, Hmces,
Gm26636, C1rl, Gm45234, Gm44182, Hebp1, Wbp11, BC049715, ENSMUSG00000108147, Gm23498, Etfbkmt, Tsen34, Mboat7, Dact3, Gm44698, Cic, Hcst, 2310002F09Rik, Gm45173, Herc2, Abhd2, Arrb1, Spcs2, Rnf169, Mrpl48, Il18bp,
Fhip1b, Gm45236, Mapk3, Slc9d1, Dcun1d2, ENSMUSG00000107742, Xkr5, Gm45237, Ppp1r3b, Bst2, Gm39197, Farsa, Ces1d, Txnl4b, Dhx38, Gm45834, Cox5a, Gm10634, Mthfsl, Eif1b, D830035M03Rik, Gm2774, Tlr8, Gm15261, Adhfe1,
Slco5a1, Ube2w, Tbc1d8, Gm15370, Insig2, Rgs18, Sell, Ifi204, Bclaf1, ENSMUSG00000069713, Col18a1, ENSMUSG00000112224, Hacl2, Rps15, Abhd17a, Gm29093, Atxn7l3b, ENSMUSG00000097185, Yeats4, Gm48772, Helb, Cd63, Msantd5l, Slc36a1os, Natd1,
B9d1, ENSMUSG00000060808, Nos2, Bcas3os2, Rad51c, Gm11534, Cwc25, Rdm1, ENSMUSG00000065767, Plekhm1, ENSMUSG00000106014, Mcrip1, Dtnb, Cenpo, Ptrhd1, Dhrs7l, Wdr89, Acot2, Btbd7, Wars1, Wdr25, Idi1, Gm48574, AW209491, H1f4,
ENSMUSG00000113216, Mrps30, ENSMUSG00000097411, Vdac2, Ap5m1, Exoc5, Ephx2, Ghr, Osmr, Marchf6, 1110013H19Rik, Ppil2, AA914427, Muc20, Snx4, Hgd, B4galt4, Filip1l, Scaf8, ENSMUSG00000116838, Uqcc4, Nudt3, Ppp1r11, Eml4, Slc23a1,
ENSMUSG00000065145, Rbm14, Gm21992, Eif1ad, Banf1, Cdca5, Zfpl1, Vps37c, Rcl1, Bloc1s2, ENSMUSG00000117848, Nt5c2, Emx2, Gm4242, Phyh, Acbd5, Paxx, Nup188, Dolk, Golga2, Ggta1, Hoxd11, Zfp385b, Itprid2, Bub1b,
Snap23, Mapda, Lcmt2, Commd7, Tti1, Gm45447, Gm37193, Gm22642, Tars2, BC028528, Gm42928, Gm42929, Usp53, Sec24d, Prss12, Pitx2, Mrto4, Emc1, Gm9768, Slc4a2, Mir1960, Klf3, ENSMUSG00000106768, Ankle2, ENSMUSG00000104970,
Ep400, Gm15559, Git2, Denr, Herc6, C1ra, Amn1, Zfp110, ENSMUSG00000108360, Uba2, ENSMUSG00000093153, Rpl13a, Gm45222, Dctpp1, Gm35147, Lrrc27, Stk32c, Gm45328, 3930402G23Rik, Rab11fip1, ENSMUSG00000054247, Gm45469, ENSMUSG00000110409, Gm45640, Gfod2,
Slc7a6, Fbxl12, Ubl5, Myo9a, Senp8, Ttk, Rbm6, Slc26a6, Plxnb1, Abhd5, Cask, Lamp2, Utp14a, Mtcp1, Brcc3, Cmc4, Smarcal1, Cnot9, Usp37, Farsb, Coq8a, D730003I15Rik, Ccdc28a, ENSMUSG00000096977, Hint3,
Calhm6, Sesn1, Ipmk, Mrpl54, Hmg20b, Gm48851, Rap1b, Gm47972, Naca, Myl6, Gm16170, Hint1, Zkscan17, 4933439C10Rik, Dvl2, Slc16a13, Utp6, Cep112, Jpt1, Wbp2, Ppp1r27, Sectm1b, Rab40b, Gm48558, Cmpk2,
Gm48369, 5830428M24Rik, Med6, H3c11, Tifab, Zfp58, Tent4a, Pdcd6, Cwc27, Srek1ip1, Pde12, ENSMUSG00000096052, Mir7672, Chmp7, Gm49016, ENSMUSG00000115161, Utp23, ENSMUSG00000101132, Gm37042, Zftraf1, Slc33a2, Zc3h7b, Ttll1, ENSMUSG00000086424, ENSMUSG00000005983,
Ift38, ENSMUSG00000103481, ENSMUSG00000089207, Btla, Nrip1, Mrap, Smim11, ENSMUSG00000116718, Fahd1, Pim1, Hspa1b, Tbcc, Kat2b, Gm49887, Washc1, Rmdn2, Arhgap12, Cyb5a, Gm50327, Ankrd13d, Peli3, Rps6ka4, Gm45116, Mpeg1, Tnks2,
Rbp4, Hps6, ENSMUSG00000118369, Gpam, Prdx3, Suv39h2, 4930447M23Rik, Rabl6, ENSMUSG00000086813, Prkra, Zfp770, Dtwd1, Crls1, ENSMUSG00000082766, Gpr160, Gm37209, Sptssb, Krtcap2, Ube2q1, Rorc, Vcam1, ENSMUSG00000105784, ENSMUSG00000106095, ENSMUSG00000081884, Orc3,
Ttc39b, E130102H24Rik, Elovl1, Snip1, Sesn2, Capzb, Eno1, Fndc10, Hycc1, Ctbp1, 9230114K14Rik, Rassf6, ENSMUSG00000106191, Kntc1, Rsrc2, Cct6a, Clip2, Gm42884, Lamtor4, Gpr85, Zfp775, Gpnmb, Tra2a, Gm23346, Rtkn,
Gata2, Cidec, Depp1, Pira12, Gm45069, Sptbn4, Lsm14a, ENSMUSG00000086184, ENSMUSG00000108732, Gm18256, Snrnp70, Cyp2r1, Mylpf, Tbc1d10b, ENSMUSG00000099579, Ptdss2, Mrpl23, Timm44, Tom1, Gm45822, Gm8077, Pdp2, Slc7a6os, Prmt7, Smpd3,
Bbs9, Acad8, Thyn1, ENSMUSG00000096160, Fbxo9, Gm29395, Poc1a, Ip6k2, Snrk, Otud5, Gm5383, ENSMUSG00000082855, Cxcr3, Gm8534, Uty, Arhgef4, Smim39, Gm28086, Fam72a, Elk4, Gm15850, Gm28556, Niban1, Abl2, Ifi211,
H3f3a, Angel2, Traf5, Gm26879, Rwdd1, Cep57l1, Tmem259, Gpx4, Uqcr11, Gm16235, Mrpl42, Gm48507, ENSMUSG00000112246, Apon, Kcnip1, Med7, Zfp62, Gm12195, Slc25a35, C1qbp, Cluh, Dph1, Eral1, Slfn1, Dhrs11,
4930502E09Rik, Erln, Dnajc27, Itsn2, Gm17056, Mir1938, ENSMUSG00000112795, Sptssa, Cfl2, D830013O20Rik, Rhoj, Fam161b, Coq6, Trmt61a, Rapgef5, Gm8784, Gm11292, Abt1, BC005537, Exoc2, ENSMUSG00000056257, Tfap2a, Txndc15, Exoc3, ENSMUSG00000042590,
Zbtb35, Nr1d2, Ppif, Tkt, Gm49252, Fam167a, ENSMUSG00000115242, Mir5130, Kctd12, Enpp2, Mtbp, Mrpl13, Adck5, Kifc2, Csf2rb2, Asb8, ENSMUSG00000090500, Cpped1, Abcf3, Gm15760, Atp13a4, ENSMUSG00000116957, Cox17, ENSMUSG00000095464, 4932412D23Rik,
Zdhhc23, Nit2, Ciao3, Gm16278, Gm17382, Gm49861, Rab44, ENSMUSG00000092368, Zbtb14, Pik3c3, Nrep, ENSMUSG00000091842, Ube2d2a, Pcdh1, Tcerg1, Rps15-ps3, ENSMUSG00000118017, Mir7219, Mc5r, Polr2g, Lipn, Exoc6, Elovl3, Gm6967, Csf2ra,
Usp6nl, ENSMUSG00000118578, Brd3os, Fcnb, Dennd1a, ENSMUSG00000085357, Ly75, Harbi1, ENSMUSG00000085261, 4931422A03Rik, Stard9, ENSMUSG00000085274, Gmeb2, Dnajc5, Sirpd, Skil, Pgrmc2, Shc1, Pbxip1, 4632404H12Rik, Bola1, Lrig2, ENSMUSG00000074344, Vav3, Ostc,
Gm9408, Virma, Prpf4, Cdc26, Gm12609, 1700012C08Rik, Arid1a, Maco1, Fam53a, Bod1l, Pds5a, Rhoh, ENSMUSG00000072852, Gbp11, ENSMUSG00000085713, Atp2a2, Tmem120b, Gnb2, Epo, ENSMUSG00000090873, Slc46a3, Rpa3, Umad1, Gm45062, Tmem106b,
St7, Gcfc2, Pole4, ENSMUSG00000093162, Gmcl1, Gm44260, 9330179D12Rik, Bcat1, Rps9, Fiz1, Zfp524, Gm44973, Rab4b, Zfp382, Napsa, Gm34121, Lrrk1, Gm44734, Gm44835, Pex11a, Wdr93, Ramac, Prss36, Inpp5f, Mob2,
Tnfrsf26, E230032D23Rik, Ckap2, Mast3, Calr, ENSMUSG00000087685, Rnaseh2a, Mt2, Nup93, Hsf4, Matcap1, ENSMUSG00000110611, E2f4, Nfatc3, Terf2, Mir7075, Ist1, ENSMUSG00000097783, 2810013P06Rik, Sipa1l2, Pcnx2, Pate1, Mpzl2, Peak1, Parp6,
Gm47410, 4930524O08Rik, Lrrc78, Cdv3, Ppm1m, 1110059G10Rik, Kif15, Maoa, Cul4b, Ints6l, Maged1, Vwa3b, Satb2, Ndufb3, Hycc2, Mpp4, Cab39, Fam174a, Tsn, Srgap2, Cdc73, ENSMUSG00000103383, Rcsd1, Nos1ap, Ndufs2,
G0s2, Rps2-ps3, Med23, Traf3ip2, Man1a, Gm16998, Dnajb12, Elane, Dazap1, Uqcc6, Rassf3, Gm23664, ENSMUSG00000087163, Baz2a, Gm11951, Pgam2, Gck, Ykt6, ENSMUSG00000088010, Ube2b, Gm12204, ENSMUSG00000093006, Trim17, H2ac25, H2bc26,
ENSMUSG00000106175, Usp22, Pfas, 9130213A22Rik, Mir22hg, Proca1, Evi2b, Atad5, Tex14, Plxdc1, Gosr2, C130046K22Rik, Pecam1, Milr1, Syngr2, Gm20708, Gm48633, Grhl1, Nampt, Gstz1, Serpina3f, Tex22, Ighv1-47, Ighv1-55, ENSMUSG00000094075,
H2bc4, H2ac6, ENSMUSG00000104997, Zfp729a, ENSMUSG00000114923, Gm3926, Traj57, Traj56, Mir7212, Grhl2, Gm16136, Gm22067, Ccnt1, Tuba1b, ENSMUSG00000116223, Fignl2, Gm15885, ENSMUSG00000076258, Gm18334, Med15, Ccdc50, ENSMUSG00000022639, Pigp, Synj2, Traf7,
Rab26os, Zfp598, Mrpl28, Gm50274, Srf, Trem1, Rnf138, Gypc, Egr1, Gm31019, Gm33732, Slc66a2, Cfl1, Bscl2, Dagla, Dnmbp, Gm26644, Plekhs1, Dennd10, Sephs1, Nr6a1, Fkbp7, Spi1, Gm25703, Snx5,
Mgme1, Zfp1001, 2310005A03Rik, Ergic3, 6430550D23Rik, ENSMUSG00000083661, Rgs19, Mynn, 5031434O11Rik, Gm38200, Rapgef2, Tlr2, Gm15471, ENSMUSG00000084653, Gm12523, Cdc14a, Spata1, Gng5, ENSMUSG00000085295, Map3k7, Rars2, Nfx1, Tesk1, Trim32, Ccdc171,
Cdca8, Airim, ENSMUSG00000073753, Ptafr, Wasf2, Extl1, Aunip, Pla2g2e, Kcnab2, Cd36, ENSMUSG00000088842, Slc30a3, Sorcs2, Gm42507, Gm43183, Gm43184, Tlr1, Gm18345, Hsd17b13, Hsd17b11, Rps15a-ps5, A430073D23Rik, Taok3, Pebp1, Trafd1,
Gm42020, Vps33a, Ogfod2, ENSMUSG00000085433, Actb, Vps50, Tfpi2, ENSMUSG00000098567, ENSMUSG00000107558, Ghrl, Gm44033, Zfp637, Plbd1, Gm45674, Btbd1, E230029C05Rik, ENSMUSG00000093388, Pgap2, Il27, Fbxl19, Cln8, ENSMUSG00000087981, Cfap97, Gm45479, Zfp869,
Atp13a1, Snx20, Gm6658, Glg1, Cdt1, Casp1, Maml2, ENSMUSG00000111167, Usp28, Hmg20a, Tle3, ENSMUSG00000074256, Glce, Mir5133, Mapk6, 4933433G15Rik, Cilk1, ENSMUSG00000111774, Gm39388, Abhd14b, Abhd14a, P4htm, Klhl40, Gm47108, Ccr1,
Pqbp1, Mgat4a, Nif3l1, Tmem169, Pecr, Gm29336, Macir, Gm37045, Ivns1abp, ENSMUSG00000100954, 4930532M18Rik, 4930452N14Rik, 2810442N19Rik, Fcgr2b, Cd244a, ENSMUSG00000104351, Gm15423, Cox20, H3f3aos, Cnksr3, E030030I06Rik, Septin10, Sowahc, Arid5b, Gstt2,
Timm13, Tjp3, Chst11, Polr3b, ENSMUSG00000097309, Igf1, Gm17745, Gm19233, Bloc1s1, Gm22123, Stk10, Efcab9, Sqstm1, Rmnd5b, Arrb2, Ypel2, Akap1, Snf8, B230217C12Rik, Jup, Unc13d, ENSMUSG00000057160, Gm18726, Lsmem1, Gm40884,
Fancm, Gm47870, ENSMUSG00000097729, Acot3, Mlh3, Ttll5, Erg28, Gm40557, ENSMUSG00000094787, Irf4, Gm47061, Rnf44, Trip13, Brd9, Rtraf, Lrtm1, Gm17110, Wapl, Gm49307, Wbp4, Smpd5, Gm36738, Cdpf1, Tubgcp6, AU021063,
Atg101, Myg1, Klhl22, Kng2, Osbpl11, Mylk, Sod1, Donson, Gm10785, Setd4, Tagap1, 4933401D09Rik, Snord60, BC004004, Trem3, 1110020A21Rik, Gm26672, Pcdhga11, Lman1, Socs6, Snx15, Ms4a4d, Slc1a1, Gm50425, 9130016M20Rik,
ENSMUSG00000098742, Gm16298, Mir6715, Fam107b, Tor2a, Psmd5, Dlx1as, Pdk1, Gm13674, Atg13, Prdm11, ENSMUSG00000096764, Pigu, Mir695, Slc13a3, Arfgap1, Helz2, Hspa4l, Larp1b, Fbxw7, Mrpl24, Fdps, Oaz3, Trim33, Alpk1,
Nfkb1, Fbxl4, Ubap2, Plin2, Cdkn2b, ENSMUSG00000085835, Plpp3, Dnali1, Gpn2, Ece1, Dnajc5g, Gm43605, Pgcka1, ENSMUSG00000072762, AI480526, Tmem270, Ap4m1, Get4, 1700016P04Rik, Mdfic, ENSMUSG00000098767, ENSMUSG00000098874, Pot1a, Zfp467, Hoxa5,
ENSMUSG00000108060, Hk2, ENSMUSG00000100219, Thumpd3, Gm43868, Emc3, Fancd2, ENSMUSG00000093105, Necap1, Bhlhe41, Sinhcaf, ENSMUSG00000085355, Nlrp12, Bicra, Polr1g, Zfp112, Paf1, Med29, Mrps12, Sars2, Lin37, Lsr, Fam187b, Hpn, Flt3l,
Zfp710, Cpeb1, Eed, Nars2, C230038L03Rik, Gm45885, 1600010M07Rik, Swap70, Rnf141, Shcbp1, ENSMUSG00000109237, Nrg1, LOC139432820, Cenpu, Palld, Ankle1, Gipc1, Asf1b, Gm10644, Yju2b, Prdx2, Thsd8, Trir, Gm26759, Rp9,
Srpra, Foxred1, Fem1b, Mst1, Ccdc51, Tma7, Timm17b, A230072E10Rik, Prdx4, Pcmtd1, Uggt1, 1700066B17Rik, Il18rap, Gm26813, Pid1, Gm29454, Prg4, Vamp4, Fmo1, Gm16587, Nme7, Blzf1, Slamf9, ENSMUSG00000073486, Batf3,
Gm26581, Lilrb4a, Lims1, 4930543I11Rik, Mif, Gm47976, Bpifc, Nedd1, Nr2c1, Csrp2, D930020B18Rik, Limk2, Thoc5, Rnf227, Pelp1, Psmb6, Tmigd1, Myo18a, Wfdc17, Cltc, Mrpl45, Abca5, Cbx8, Cenpx, Lrrc45,
Gm11773, Dock4, Gm39473, Pals1, Slc10a1, Bbof1, Dio2, Gm26512, ENSMUSG00000094198, ENSMUSG00000095197, Ighv1-64, Elmo1, H2ac10, Sox4, ENSMUSG00000114828, Gm47269, ENSMUSG00000089854, Sdha, Ccdc127, Rps23, ENSMUSG00000113631, Zmiz1, Gm47920, Chdh, Bmpr1a,
ENSMUSG00000115007, Ddhd1, Mir5131, 4930447J18Rik, Oxa1l, Pck2, 2410022M11Rik, Gm16549, Gm36107, Mbnl2, Lrp12, Ext1, Asap1, Gm22107, Siral2, ENSMUSG00000116237, Krt80, Vasn, Gm25805, ENSMUSG00000093897, Kng1, Mir28a, Gm19522, Usf3, Gtpbp8,
Pros1, Gm49226, Synj1, Mx2, C2cd2, Gm49761, Zfp760, ENSMUSG00000088022, ENSMUSG00000117084, Rrp1b, Cyp4f41-ps, Zfp472, Abcc10, Gm25406, Nlrc4, Fam98a, ENSMUSG00000117393, Zfp24, Ammecr1l, Ankhd1, ENSMUSG00000088689, Timm21, Clcf1, ENSMUSG00000117873, ENSMUSG00000079467,
Gm50300, Acta2, Scd2, Nolc1, Actr1a, Sufu, Mir3086, Itih5, ENSMUSG00000103321, Pter, Trdmt1, Zbtb43, ENSMUSG00000098367, ENSMUSG00000099117, Rnd3, Nostrin, Chn1os1, P2rx3, Gm28183, Gm14104, Hnf4aos, Ywhab, ENSMUSG00000093063, Prelid3b, Gm43834,
Rps3a1, Gm37933, Rab13, ENSMUSG00000097041, 6330549D23Rik, Gm5544, Nras, Dennd2d, Tmem167b, Egf, Rad54b, Rgs3, Klhl9, Slc35d1, Wdtc1, Srsf10, Arhgef10l, Magi2, Gm40304, Gm34648, ENSMUSG00000045238, Gfi1, Mtf2, Dr1, ENSMUSG00000086247,
2210016L21Rik, Vps37b, ENSMUSG00000106261, Gm43372, Serpine1, Zfand2a, Agbl3, Zc3hav1, ENSMUSG00000085412, Eif2ak3, Eogt, ENSMUSG00000098477, Rpl32, Gm44000, Olr1, Zfp329, Klc3, Plaur, Tmem91, Zfp84, Gm44836, Dpy19l3, Uri1, Etfb, Etfbl,
Vrk3, Zfp473, Gm45713, Zdhhc13, Gm2788, Ttc23, ENSMUSG00000108387, Tsku, ENSMUSG00000073867, Zfp764l1, Chid1, Lsp1, Nap1l4, ENSMUSG00000073778, Arhgef18, ENSMUSG00000087876, Gm45643, 4930513N10Rik, Utp4, Chtf8, Derpc, Phlpp2, Gm17344, Gm15898, Ccsap,
Fam89a, Dync2h1, Raver1, ENSMUSG00000086016, ENSMUSG00000111497, Gm47327, Ncam1, Fbxo22, Edc3, Clk3, Gm17231, Pkm, Zfp609, Myo6, Zbtb38, Tmem115, Gm38150, Nradd, Ltf, Elk1, Slc25a5, Mtm1, Igbp1, ENSMUSG00000102202, Gm38115,
ENSMUSG00000093956, Tns1, Pam, Gm28466, Nckap5, Dyrk3, Rab29, Gm8596, Cyb5r1, Ascl5, Dennd1b, Gm10522, Gm26801, Zbtb18, Gm38118, Fbxo5, Heca, Abracl, ENSMUSG00000046463, Mypn, Herc4, ENSMUSG00000045391, Ank3, Abca7, Matk,
Tmt1b, Slc35e4, Ogdh, Clk4, Slc36a2, Flcn, ENSMUSG00000087249, Cops3, Slc13a2, Crlf3, Ccl6, Csf3, Fzd2, Gna13, Wipi1, ENSMUSG00000043993, Rab10os, Rad51ap2, Rock2, Adam17, Gm49586, ENSMUSG00000064489, Timm9, 2700049A03Rik, AI463170,
Ighv1-63, Hfe, Mak, Cd83, ENSMUSG00000113553, Mylip, Tmed9, Klhl3, Acot12, 4833422C13Rik, AW495222, ENSMUSG00000114425, Pik3r1, Depdc1b, ENSMUSG00000090358, Gm15324, Sec24c, Samd4, Pip4p1, Rnase2a, Mdp1, Gm23593, Gm49200, Ank, Gm24751,
Sybu, ENSMUSG00000115332, Ncf4, Snu13, Lmbr1l, Dnaja3, Mrtfb, Heg1, ENSMUSG00000096684, A630089N07Rik, Sod2, Gm5165, Gtf2h4, Rnf39, Rcan2, Nfya, Gm49871, ENSMUSG00000117069, Gm10549, Yipf5, 4930445N18Rik, Cpt1a, Ms4a6b, 4930449E18Rik, Abi1,
Snapc4, Gm13393, 6530402F18Rik, Mapkap1, ENSMUSG00000085386, Gm37964, Spc25, Itga4, Timm10, Iftap, Cd44, Trpm7, ENSMUSG00000103532, Pank2, Nxt1, Mir3092, Gm43255, Platr4, Ttc24, Arhgef2, Adam15, Mrpl9, Arnt, Rbm8a, Or11i1,
Gnat2, Palmd, Enpep, Gar1, Adgrl2, Ptgfr, Pigk, Aptx, Gm26049, Gm26566, Ift74, Eps15, Dynlt4, Gm23540, ENSMUSG00000087307, Fam76a, E2f2, 4930478P22Rik, Gnpda2, Ppat, Paics, Slc4a4, ENSMUSG00000105826, Gtf2h3, Eif2b1,
Hspb1, Snd1, Ssmem1, Repin1, Gm44965, Vamp8, Arl8b, Rad52, ENSMUSG00000097831, Clec4a1, Ing4, Gm44597, Ppp1r12c, Zfp954, Rps19, Sirt2, Nfkbib, Gapdhs, Prrg2, ENSMUSG00000108485, ENSMUSG00000086477, Thap12, Nup98, Kdm8, Bub3,
Eef1akmt2, Gm45785, ENSMUSG00000084954, Sorbs2, Gm45693, Casp3, Primpol, Nek1, Lrrc25, Lsm4, Slc12a3, Gm15889, ENSMUSG00000110459, Atp2c2, Capn9, Gm32856, Tbcel, Rps25, Trappc4, Dennd4a, Gtf2a2, Nedd4, Topbp1, Aste1, Nek11,
Hemk1, Apeh, Uqcrc1, G6pdx, Efnb1, Gdpd2, Acsl4, Ankrd23, Gm42417, Asnsd1, Gm28551, Asdurf, ENSMUSG00000100811, Rpl37a, Rbbp5, 6030442K20Rik, Nmnat2, Gm28693, Angptl1, Gm32569, Pfdn2, Nit1, ENSMUSG00000102432, Dse, Micu1,
Chst3, Reep3, Trpm2, Gm47015, Gm48495, Cactin, Acss3, Gm4065, Kics2, Rbms2, Rnf41, Pisd-ps1, Dbnl, Ttc1, Rufy1, Pld6, Pimreg, Ankrd40cl, Tbkbp1, Pgap3, Cdc6, Odad4, Cd300lg, ENSMUSG00000110636, Abca8a,
Fbxo33, Slc38a6, ENSMUSG00000112545, Actn1, Gm47943, Acot5, Fcf1, Arel1, Dlst, Galc, Serpina5, Gm27528, ENSMUSG00000096074, Akr1c14, Gm48445, Gm48455, Dusp22, Serpinb6b, 1700011B04Rik, Ippk, Slc25a48, Fcho2, Mir1904, Plk2, ENSMUSG00000084722,
Ndst2, Gmfb, Gm49086, Gm48449, ENSMUSG00000114618, Gm49417, Mir17hg, Tmtc4, ENSMUSG00000097232, Cyrib, Arhgap39, Poldip3, 4833422M21Rik, Mir1941, Rogdi, Gm15591, Cmss1, Gm20942, Cxadr, Gm49614, Rsph3a, Gm1604a, Pdcd2, Bicdl2, Prss30,
Noxo1, Gfer, Msrb1, Srsf3, Gm16196, ENSMUSG00000092383, Ptk7, Sh3gl1, Nudt12, Togaram2, Birc6, Dync2li1, Gm49969, Iws1, Gm15336, ENSMUSG00000034339, ENSMUSG00000093158, Gm49975, Gramd2b, Dctn4, Fbxo38, Spink10, C730002L08Rik, Hhex, Nfkb2,
Arl3, Sfxn2, Sh3pxd2a, Gm38257, Spag6, 4921504E06Rik, Dnlz, Lrrc8a, ENSMUSG00000100747, Lrsam1, Ptgs1, Scn1a, Chrm4, Emc7, Aqr, Gm36979, Phgr1, Nusap1, Oip5, Trp53bp1, Spata5l1, Mtln, Polr1b, Mapre1, Rpn2,
Mroh8, Rprd1b, Mims2, Ptk6, Ca13, Pde7a, Sclt1, Nmd3, Slc50a1, Rps27, Slc16a1, 2010016I18Rik, Aimp1, Tbck, Bdh2, Manba, ENSMUSG00000085558, Atosb, Fsd1l, Gm11266, ENSMUSG00000054351, 0610043K17Rik, Hectd3, ENSMUSG00000087575, Gm13021,
Cplane2, Gm13074, Tmem82, Plekhm2, Spsb1, Gnb1, Gm16008, Pi4k2b, Gm42639, Gm42569, Rest, Utp3, Enoph1, Coq2, Iscu, Gm43785, Gm15751, Nsun5, Gm16061, C130050O18Rik, Nudt1, D830026I12Rik, Gm13717, Gm38294, Aoc1,
Gm6559, Inmt, Fam13a, ENSMUSG00000108371, Gm20536, Nat8f6, Nat8f5, Itpr1, Cecr2, Cdca3, Usp5, Aebp2, Zfp784, Gm24708, Megf8, Plekha4, Ppp1r15a, Tenm4, Rnf121, Hpx, Snord14a, Rps13, Ypel3, ENSMUSG00000055323, Ino80e,
Hirip3, Zfp764, Itgam, ENSMUSG00000108596, Cracr2b, Kcnq1ot1, Nek3, ENSMUSG00000109797, ENSMUSG00000087408, Uba52, Pgls, Ap1m1, Cfap20, Mir3108, Dhodh, Ap1g1, Vac14, Sdr42e1, Gm20406, Smco4, Gm31497, Gm24166, Rdx, Ptpn9, Oaz2,
Usp3, Gk5, ENSMUSG00000101615, ENSMUSG00000101287, Gm5627, Elp6, Wdr13, Fundc1, Gm14636, Zbtb33, Ocrl, Gpc4, Hmgn5, Adgrg2, S100g, ENSMUSG00000079671, Lman2l, Il1rl2, 4930444A19Rik, Ankmy1, Steap3, Tmem183a, Sec16b, Gm38169, Gm37168,
ENSMUSG00000112405, Gm40614, ENSMUSG00000111377, Gopc, Dip2a, ENSMUSG00000112623, ENSMUSG00000112842, Actr6, Stat6, Sec14l4, Actr2, Peli1, ENSMUSG00000082576, Usp34, Bcl11a, Top3a, Usp43, Sgsm2, Ywhae, Abr, Cct6b, Zfp830, Utp18, Mbtd1, Nr1d1,
Dnajc7, Nkiras2, Polg2, P4hb, Gm3625, Gm47705, Bzw2, Ankmy2, Mipol1, Dpf3, Gm26839, Serpina3m, Gm5034, ENSMUSG00000101814, Wdr37, H3c2, Psmg4, Gm36346, Prelid1, F12, Cxcl14, ENSMUSG00000114526, Srd5a1, Nsun2, Lpcat1,
Poc5, Ocln, Plpp1, Gm17509, Bap1, Phf7, Gm21010, ENSMUSG00000115790, Psmb5, Dmtn, Uchl3, Mir18, Mir17, Gm49254, ENSMUSG00000116413, Mrtfa, Gm17597, ENSMUSG00000115925, Dnajc22, Snai2, Ahsg, Gbe1, 1810053B23Rik, Lix1, Tbc1d24,
Rnf8, ENSMUSG00000098374, ENSMUSG00000117376, Btbd9, Ier3, Ankrd12, Gm19696, Srp19, Iigp1, Gm50169, Rnmt, Mims1, Slc25a45, Lrrc10b, Pip5k1b, ENSMUSG00000117979, Vldlr, Gm29946, Tll2, Mrc1, Gm13330, Etl4, Nrarp, ENSMUSG00000086779, Mir5128,
Kynu, Epc2, Klhl23, Gm13739, Gm13869, Atp8b4, Zhx3, Sys1, Uckl1, Gm38335, ENSMUSG00000048106, Abhd18, Maml3, ENSMUSG00000103641, Tmem144, Khdc4, Pi4kb, H3c13, Sec22b, Gm15999, Gm43618, Srsf11, Osgin2, Manea, Ube2r2,
Alg2, Sec61b, Tex10, Baat, Hacd4, Tmem61, Rnf11, Ppih, Gm42509, Nup42, Slc5a6, Atraid, ENSMUSG00000097271, Add1, Mir7036b, ENSMUSG00000107307, Gm42711, N4bp2, Cxcl1, Cxcl10, Ankrd13a, 4930515G01Rik, ENSMUSG00000086945, Phkg1, Asl,
Cux1, Mrm2, Atp5mf, ENSMUSG00000108207, Rfc3, Glcci1, Met, Tspan33, Mkln1, Mkln1os, Nup205, Cul1, ENSMUSG00000052241, Hoxa9, Fkbp14, Polr1a, Ptcd3, Snrpg, Abtb1, Brk1, Efcab12, Spsb2, Gm43635, Gm43982, Gys2,
Gm43909, Ccdc91, ENSMUSG00000072660, Resf1, Gm44662, Gm44573, Fuz, Ppfia3, Mtag2, Platr32, Il16, Zfand6, Arfip2, ENSMUSG00000089847, Gm45799, Adm, Ampd3, Coq7, Igf2, Vdac3, Gm30692, Lsm1, Bag4, Aadat, Babam1,
Ushbp1, Bbs2, Pskh1, Wwp2, Maf, Atg4d, Smarca4, Tmem218, Siae, Apoc3, Pou2af2, Snx1, Gm47047, Rnf7, 4930447F24Rik, Tmem255a, F8, Gm19200, Fam120c, Tcea1, Rpl31, Map4k4, Cflar, Serpinb10, Map3k5,
Gm48215, Rpf2, ENSMUSG00000090708, ENSMUSG00000085666, ENSMUSG00000112710, Slc25a16, Slx9, Mterf2, Ascl4, Nr1h4, Lta4h, ENSMUSG00000080347, ENSMUSG00000090665, ENSMUSG00000112237, Znrf3, Ddc, Pno1, Dnaaf10, Gm12148, Ltc4s, ENSMUSG00000086460, Myh10, Slfn5, Slfn4, P3h4,
ENSMUSG00000076227, ENSMUSG00000082478, Itgb3, Ubald2, ENSMUSG00000084597, Msgn1, Cys1, Gm48100, G2e3, Baz1a, Gm20403, Actr10, Gm48381, Serpina3c, Serpina3n, ENSMUSG00000098709, Exoc3l4, ENSMUSG00000106325, Ighv1-74, Akr1c18, Gm11341, A530084C06Rik, ENSMUSG00000114800, Bicd2, ENSMUSG00000089341,
Zfp759, Emb, Vcl, Mir6947, Osgep, Apex1, Elp3, Bnip3l, Gm49001, Rbm26, Gpr18, Gm34529, Peg13, Mcrs1, 1700120C14Rik, Faim2, Nckap1l, Rimbp3, Ess2, 1300002E11Rik, Tra2b, Eif4a2, Snord2, Trp63, Gm17900
